increased circulating phosphate level
Mus musculus, Mouse Genome Informatics, Mammalian Phenotype annotations of single-gene genotypes

abnormally high concentrations of phosphates in the circulating blood

Identifier: MP:0001566
Synonyms: hyperphosphataemia; hyperphosphatemia
Parent terms: is a abnormal circulating phosphate level; is a increased phosphate level; is a increased circulating mineral level

Genes whose perturbation gives this phenotype (171):
- Ms4a4d (membrane-spanning 4-domains, subfamily A, member 4D): Ms4a4d<em1(IMPC)J>/Ms4a4d<em1(IMPC)J>
- Ddx39a: Ddx39a<tm1b(KOMP)Wtsi>/Ddx39a<+>
- Gstm6: Gstm6<tm1b(EUCOMM)Hmgu>/Gstm6<tm1b(EUCOMM)Hmgu>
- Capn10: Capn10<tm1b(EUCOMM)Wtsi>/Capn10<tm1b(EUCOMM)Wtsi>
- Mcf2l: Mcf2l<tm1a(EUCOMM)Hmgu>/Mcf2l<tm1a(EUCOMM)Hmgu>
- Il2ra: Il2ra<tm1b(EUCOMM)Wtsi>/Il2ra<tm1b(EUCOMM)Wtsi>
- Nptn: Nptn<tm1b(EUCOMM)Hmgu>/Nptn<tm1b(EUCOMM)Hmgu>
- Slc6a6: Slc6a6<em1(IMPC)Mbp>/Slc6a6<em1(IMPC)Mbp>
- Lepr: Lepr<tm1b(EUCOMM)Wtsi>/Lepr<tm1b(EUCOMM)Wtsi>
- Sfrp1: Sfrp1<tm1Bsk>/Sfrp1<tm1Bsk> PMID:14976225
- Ncs1 (neuronal calcium sensor 1): Ncs1<tm1b(EUCOMM)Hmgu>/Ncs1<tm1b(EUCOMM)Hmgu>
- Rrm2: Rrm2<tm1b(KOMP)Wtsi>/Rrm2<+>
- Apmap: Apmap<em1(IMPC)J>/Apmap<em1(IMPC)J>
- 2700054A10Rik: 2700054A10Rik<em2(IMPC)Mbp>/2700054A10Rik<em2(IMPC)Mbp>
- Fads1: Fads1<tm1.1(KOMP)Vlcg>/Fads1<tm1.1(KOMP)Vlcg>
- Gpr22: Gpr22<tm1b(KOMP)Wtsi>/Gpr22<tm1b(KOMP)Wtsi>
- Spatc1: Spatc1<em1(IMPC)J>/Spatc1<em1(IMPC)J>
- Npr3 (natriuretic peptide receptor 3): Npr3<tm1.1(KOMP)Vlcg>/Npr3<+>
- Plekhg2: Plekhg2<em1(IMPC)J>/Plekhg2<em1(IMPC)J>
- Pgs1: Pgs1<tm1b(EUCOMM)Hmgu>/Pgs1<+>
- Nmrk2 (nicotinamide riboside kinase 2): Nmrk2<tm1.1(KOMP)Vlcg>/Nmrk2<tm1.1(KOMP)Vlcg>
- Gigyf2: Gigyf2<tm1b(EUCOMM)Wtsi>/Gigyf2<tm1b(EUCOMM)Wtsi>
- Smoc2: Smoc2<tm1.1(KOMP)Vlcg>/Smoc2<tm1.1(KOMP)Vlcg>
- Ipo7: Ipo7<em1(IMPC)Mbp>/Ipo7<+>
- Zbtb44: Zbtb44<em1(IMPC)J>/Zbtb44<em1(IMPC)J>
- Irx6: Irx6<tm1b(KOMP)Mbp>/Irx6<tm1b(KOMP)Mbp>
- Tm9sf3: Tm9sf3<em1(IMPC)Mbp>/Tm9sf3<+>
- Gopc: Gopc<tm1e.1(EUCOMM)Wtsi>/Gopc<+>
- Bag2: Bag2<em1(IMPC)J>/Bag2<em1(IMPC)J>
- Candy5: Candy5/Candy5 PMID:19505327
- Sptbn2: Sptbn2<tm1b(EUCOMM)Hmgu>/Sptbn2<tm1b(EUCOMM)Hmgu>
- Pus1: Pus1<em1(IMPC)J>/Pus1<em1(IMPC)J>
- Lamp1: Lamp1<em1(IMPC)Mbp>/Lamp1<em1(IMPC)Mbp>
- Rrm2b: Rrm2b<Gt(OST85254)Lex>/Rrm2b<Gt(OST85254)Lex> PMID:15723268
- Fam168a: Fam168a<em1(IMPC)J>/Fam168a<em1(IMPC)J>
- Dema1: 1700093K21Rik<em1(IMPC)J>/1700093K21Rik<em1(IMPC)J>
- Rnf168: Rnf168<tm2b(EUCOMM)Hmgu>/Rnf168<tm2b(EUCOMM)Hmgu>
- Emd: Emd<em1(IMPC)Kmpc>/Y; Emd<em1(IMPC)Kmpc>/Emd<em1(IMPC)Kmpc>
- Smim8: Smim8<tm1.1(KOMP)Vlcg>/Smim8<tm1.1(KOMP)Vlcg>
- Dtnbp1: Dtnbp1<tm1b(EUCOMM)Hmgu>/Dtnbp1<tm1b(EUCOMM)Hmgu>
- Zbtb43: Zbtb43<tm1b(KOMP)Mbp>/Zbtb43<tm1b(KOMP)Mbp>
- Nae1: Nae1<tm1b(EUCOMM)Wtsi>/Nae1<+>
- Mysm1: Mysm1<tm1a(KOMP)Wtsi>/Mysm1<tm1a(KOMP)Wtsi>
- Adipor1: Adipor1<tm1b(EUCOMM)Hmgu>/Adipor1<tm1b(EUCOMM)Hmgu>
- Casr: Casr<Nuf>/Casr<Nuf> PMID:15347804; Casr<Nuf>/Casr<+> PMID:15347804; Casr<tm1b(KOMP)Mbp>/Casr<+>
- Pls3: Pls3<tm1a(EUCOMM)Wtsi>/Y
- Rnf214: Rnf214<em1(IMPC)J>/Rnf214<em1(IMPC)J>
- Tmem174: Tmem174<tm1Myz>/Tmem174<tm1Myz> PMID:35459732
- Gnas: Gnas<Oedsml>/Gnas<+> PMID:15273687
- Txnip: Txnip<tm1b(EUCOMM)Hmgu>/Txnip<tm1b(EUCOMM)Hmgu>
- Naa35 (N(alpha)-acetyltransferase 35, NatC auxiliary subunit): Naa35<em1(IMPC)J>/Naa35<+>
- Wwox: Wwox<tm1Ria>/Wwox<tm1Ria> PMID:18487609
- Eepd1: Eepd1<em1(IMPC)J>/Eepd1<em1(IMPC)J>
- Phospho1: Phospho1<m1Jlm>/Phospho1<m1Jlm> PMID:20684022
- Pedm105: Pedm105/Pedm105<+>
- Lurap1: Lurap1<em1(IMPC)J>/Lurap1<em1(IMPC)J>
- Gpd1: Gpd1<em1(IMPC)Hmgu>/Gpd1<em1(IMPC)Hmgu>
- Ndrg1: Ndrg1<tm2b(KOMP)Wtsi>/Ndrg1<tm2b(KOMP)Wtsi>
- 1700008P02Rik (RIKEN cDNA 1700008P02 gene): 1700008P02Rik<em1(IMPC)J>/1700008P02Rik<em1(IMPC)J>
- Ascc3: Ascc3<tm1a(EUCOMM)Hmgu>/Ascc3<+>
- Ptpdc1: Ptpdc1<tm1.1(KOMP)Vlcg>/Ptpdc1<tm1.1(KOMP)Vlcg>
- Odf1: Odf1<tm1b(EUCOMM)Hmgu>/Odf1<tm1b(EUCOMM)Hmgu>
- Mme: Mme<em1(IMPC)Mbp>/Mme<em1(IMPC)Mbp>
- Colec10: Colec10<em2(IMPC)Tcp>/Colec10<em2(IMPC)Tcp>
- Fgf23: Fgf23<tm1Tyam>/Fgf23<tm1Tyam> PMID:14966565; Fgf23<tm1Blan>/Fgf23<tm1Blan> PMID:15579309; Fgf23<tm1Blan>/Fgf23<tm1Blan> PMID:17123805; 1 more
- Pitx3: Pitx3<eyl>/Pitx3<eyl> PMID:20033184
- Arrb2 (arrestin, beta 2): Arrb2<tm1.1(KOMP)Vlcg>/Arrb2<tm1.1(KOMP)Vlcg>
- Camsap1: Camsap1<em1(IMPC)J>/Camsap1<+>
- Col4a5: Col4a5<tm1b(EUCOMM)Wtsi>/Col4a5<tm1b(EUCOMM)Wtsi>
- Tbc1d2: Tbc1d2<tm1(NCOM)Cmhd>/Tbc1d2<tm1(NCOM)Cmhd>
- Ncapd3: Ncapd3<em1(IMPC)J>/Ncapd3<+>
- B2m: B2m<tm1b(EUCOMM)Wtsi>/B2m<+>
- Pcdh9: Pcdh9<tm1.1(KOMP)Vlcg>/Pcdh9<+>
- Slc38a11: Slc38a11<tm2b(KOMP)Mbp>/Slc38a11<tm2b(KOMP)Mbp>
- Stim1: Stim1<tm3Ics>/Stim1<+> PMID:30576443
- Lrrc3: Lrrc3<tm1b(EUCOMM)Hmgu>/Lrrc3<tm1b(EUCOMM)Hmgu>
- Arhgap26 (Rho GTPase activating protein 26): Arhgap26<tm1b(EUCOMM)Hmgu>/Arhgap26<tm1b(EUCOMM)Hmgu>
- Dct: Dct<tm1b(KOMP)Mbp>/Dct<tm1b(KOMP)Mbp>
- Mapkbp1: Mapkbp1<tm1b(EUCOMM)Hmgu>/Mapkbp1<tm1b(EUCOMM)Hmgu>
- Fbxw15: Fbxw15<em1(IMPC)Ccpcz>/Fbxw15<em1(IMPC)Ccpcz>
- Gcm2: Gcm2<tm1.2Malx>/Gcm2<tm1.2Malx> PMID:24736975
- Znhit1: Znhit1<em1(IMPC)J>/Znhit1<+>
- Klk5: Klk5<tm2b(KOMP)Wtsi>/Klk5<tm2b(KOMP)Wtsi>
- Slc39a8: Slc39a8<tm1.1Brvo>/Slc39a8<tm1.1Brvo> PMID:35784893
- Ofcc1: Ofcc1<em1(IMPC)J>/Ofcc1<em1(IMPC)J>
- Samd9l: Samd9l<tm1.1(KOMP)Wtsi>/Samd9l<tm1.1(KOMP)Wtsi>
- Pde6a (phosphodiesterase 6A, cGMP-specific, rod, alpha): Pde6a<em1(IMPC)Mbp>/Pde6a<em1(IMPC)Mbp>
- Krt32: Krt32<em1(IMPC)Kmpc>/Krt32<em1(IMPC)Kmpc>
- Galnt3: Galnt3<tm1Mjec>/Galnt3<tm1Mjec> PMID:19213845; Galnt3<tcal>/Galnt3<tcal> PMID:22912827
- Ndufs1: Ndufs1<tm1b(EUCOMM)Hmgu>/Ndufs1<+>
- Ier5l: Ier5l<em1(IMPC)J>/Ier5l<em1(IMPC)J>
- Ecpas: Ecpas<em1(IMPC)J>/Ecpas<em1(IMPC)J>
- Elmod1: Elmod1<tm1b(EUCOMM)Hmgu>/Elmod1<tm1b(EUCOMM)Hmgu>
- Csnk1g2 (casein kinase 1, gamma 2): Csnk1g2<tm1b(EUCOMM)Wtsi>/Csnk1g2<tm1b(EUCOMM)Wtsi>
- Cpt2: Cpt2<tm1b(KOMP)Wtsi>/Cpt2<+>
- Tanc2: Tanc2<em1(IMPC)Hmgu>/Tanc2<em1(IMPC)Hmgu>
- Ccnd2: Ccnd2<tm1b(KOMP)Mbp>/Ccnd2<tm1b(KOMP)Mbp>
- Ilk: Ilk<tm1.1(KOMP)Vlcg>/Ilk<+>
- Tfap2b: Tfap2b<tm1Rbu>/Tfap2b<tm1Rbu> PMID:12695560
- Cisd2: Cisd2<tm1a(EUCOMM)Wtsi>/Cisd2<tm1a(EUCOMM)Wtsi>
- Ppox: Ppox<em1(IMPC)J>/Ppox<+>
- Itch: Itch<tm1b(EUCOMM)Hmgu>/Itch<tm1b(EUCOMM)Hmgu>
- Ube2i: Ube2i<em1(IMPC)J>/Ube2i<+>
- Adcy1: Adcy1<tm1b(EUCOMM)Wtsi>/Adcy1<tm1b(EUCOMM)Wtsi>
- Slc4a1: Slc4a1<tm1Llp>/Slc4a1<tm1Llp> PMID:17409310
- Hspb8: Hspb8<em1(IMPC)J>/Hspb8<em1(IMPC)J>
- Ankib1: Ankib1<tm1b(EUCOMM)Hmgu>/Ankib1<tm1b(EUCOMM)Hmgu>
- Gna11: Gna11<em1Mman>/Gna11<em1Mman> PMID:28194446
- hydro: hydro/? PMID:24227694
- Pdzd8: Pdzd8<tm1b(EUCOMM)Wtsi>/Pdzd8<tm1b(EUCOMM)Wtsi>
- Cast: Cast<tm1.1(KOMP)Vlcg>/Cast<tm1.1(KOMP)Vlcg>
- Enpp4: Enpp4<em1(IMPC)Ics>/Enpp4<em1(IMPC)Ics>
- Pik3c2a: Pik3c2a<Gt(OST288105)Lex>/Pik3c2a<Gt(OST288105)Lex> PMID:20974805
- Mtss2: Mtss2<tm1a(KOMP)Wtsi>/Mtss2<tm1a(KOMP)Wtsi>
- Wwp1: Wwp1<em1(IMPC)H>/Wwp1<em1(IMPC)H>
- Iqce: Iqce<tm1b(EUCOMM)Hmgu>/Iqce<tm1b(EUCOMM)Hmgu>
- Fcrl2: Fcrl2<em1(IMPC)H>/Fcrl2<em1(IMPC)H>
- Igsf9: Igsf9<em1(IMPC)J>/Igsf9<em1(IMPC)J>
- Pm20d1: Pm20d1<em1(IMPC)H>/Pm20d1<em1(IMPC)H>
- Bscl2: Bscl2<tm1b(EUCOMM)Hmgu>/Bscl2<tm1b(EUCOMM)Hmgu>
- Atp5mk: Atp5mk<tm1b(EUCOMM)Wtsi>/Atp5mk<tm1b(EUCOMM)Wtsi>
- Cox19: Cox19<tm1b(EUCOMM)Hmgu>/Cox19<+>
- Sun1: Sun1<tm1b(EUCOMM)Wtsi>/Sun1<tm1b(EUCOMM)Wtsi>
- Chchd10: Chchd10<em1(IMPC)Mbp>/Chchd10<em1(IMPC)Mbp>
- Lmna: Lmna<Dhe>/Lmna<+> PMID:22819531
- Rap1gap2: Rap1gap2<tm1b(EUCOMM)Hmgu>/Rap1gap2<tm1b(EUCOMM)Hmgu>
- Kl: Kl<tm1Yin>/Kl<tm1Yin> PMID:14528024; Kl<tm1Lex>/Kl<tm1Lex> PMID:21427221; Kl<tm1.2Tel>/Kl<tm1.2Tel> PMID:22878961; 1 more
- Abca2: Abca2<em1(IMPC)J>/Abca2<em1(IMPC)J>
- Mtarc1: Mtarc1<em1(IMPC)H>/Mtarc1<em1(IMPC)H>
- Zfp593: Zfp593<em1(IMPC)J>/Zfp593<em1(IMPC)J>
- Myo6: Myo6<em1(IMPC)Tcp>/Myo6<em1(IMPC)Tcp>
- Trmt10b: Trmt10b<em1(IMPC)J>/Trmt10b<em1(IMPC)J>
- Ociad1: Ociad1<em1(IMPC)J>/Ociad1<em1(IMPC)J>
- Klf16: Klf16<em1(IMPC)J>/Klf16<+>
- Stard9: Stard9<em1(IMPC)J>/Stard9<em1(IMPC)J>
- Tlk1 (tousled-like kinase 1): Tlk1<tm1b(EUCOMM)Hmgu>/Tlk1<tm1b(EUCOMM)Hmgu>
- Xrcc5: Xrcc5<em1(IMPC)Ccpcz>/Xrcc5<em1(IMPC)Ccpcz>
- Lrrk1: Lrrk1<tm1b(KOMP)Wtsi>/Lrrk1<tm1b(KOMP)Wtsi>
- Ngfr (nerve growth factor receptor (TNFR superfamily, member 16)): Ngfr<tm1b(EUCOMM)Wtsi>/Ngfr<tm1b(EUCOMM)Wtsi>
- Dynlrb2: Dynlrb2<tm1a(KOMP)Wtsi>/Dynlrb2<+>
- Hecw1: Hecw1<tm2b(EUCOMM)Hmgu>/Hecw1<tm2b(EUCOMM)Hmgu>
- Bmpr1b: Bmpr1b<em1(IMPC)Mbp>/Bmpr1b<em1(IMPC)Mbp>
- Irf3: Irf3<em1(IMPC)Mbp>/Irf3<em1(IMPC)Mbp>
- Tbl1xr1 (Tbl1x/y related 1): Tbl1xr1<tm1b(EUCOMM)Hmgu>/Tbl1xr1<+>
- Unc13c: Unc13c<em1(IMPC)H>/Unc13c<em1(IMPC)H>
- Cln8: Cln8<em1(IMPC)Mbp>/Cln8<em1(IMPC)Mbp>
- Ptms: Ptms<tm1.1(KOMP)Wtsi>/Ptms<+>
- Smarca2: Smarca2<em1(IMPC)J>/Smarca2<em1(IMPC)J>
- Daam2: Daam2<tm1b(KOMP)Wtsi>/Daam2<tm1b(KOMP)Wtsi>
- Padi1: Padi1<em1(IMPC)J>/Padi1<em1(IMPC)J>
- Tmem72: Tmem72<tm1b(KOMP)Wtsi>/Tmem72<tm1b(KOMP)Wtsi>
- Cul3: Cul3<tm1.1Arte>/Cul3<+> PMID:26286618
- Tnfrsf11b: Tnfrsf11b<em1(IMPC)Mbp>/Tnfrsf11b<em1(IMPC)Mbp>
- Hddc2: Hddc2<em1(IMPC)H>/Hddc2<em1(IMPC)H>
- Nisch: Nisch<tm1b(EUCOMM)Hmgu>/Nisch<tm1b(EUCOMM)Hmgu>
- Heph: Heph<em1(IMPC)Ccpcz>/Heph<em1(IMPC)Ccpcz>
- Rpl38: Rpl38<Ts>/Rpl38<+> PMID:21062742
- Dbn1: Dbn1<tm1b(KOMP)Wtsi>/Dbn1<+>
- Leprotl1: Leprotl1<tm1b(EUCOMM)Hmgu>/Leprotl1<tm1b(EUCOMM)Hmgu>
- Sec61a2: Sec61a2<em1(IMPC)J>/Sec61a2<em1(IMPC)J>
- Hgsnat (heparan-alpha-glucosaminide N-acetyltransferase): Hgsnat<em4(IMPC)Tcp>/Hgsnat<em4(IMPC)Tcp>
- Comt: Comt<tm1b(EUCOMM)Wtsi>/Comt<tm1b(EUCOMM)Wtsi>
- Ttc39a: Ttc39a<tm1b(KOMP)Mbp>/Ttc39a<tm1b(KOMP)Mbp>
- Prkdc: Prkdc<em2(IMPC)Ics>/Prkdc<em2(IMPC)Ics>
- Rsad2: Rsad2<em1(IMPC)H>/Rsad2<em1(IMPC)H>
- Pou2af3: Pou2af3<tm1b(NCOM)Mfgc>/Pou2af3<tm1b(NCOM)Mfgc>
- Abcb4: Abcb4<tm1Bor>/Abcb4<tm1Bor> PMID:23545228
- Dnajb14: Dnajb14<em1(IMPC)J>/Dnajb14<+>
- Diaph2: Diaph2<tm1b(EUCOMM)Hmgu>/Y
- Lpp: Lpp<tm1b(KOMP)Wtsi>/Lpp<+>
- Slc9b2: Slc9b2<tm1.1(KOMP)Vlcg>/Slc9b2<tm1.1(KOMP)Vlcg>
